GO term: positive regulation of protein autoubiquitination
Species: Bos taurus
Database: Gene Ontology annotations
Description: Any process that activates or increases the frequency, rate or extent of protein autoubiquitination.
Identifier: GO:1902499
Synonyms: positive regulation of protein auto-ubiquitination; positive regulation of protein auto-ubiquitinylation; positive regulation of protein autoubiquitinylation; positive regulation of protein self-ubiquitination; positive regulation of protein self-ubiquitinylation; up regulation of protein auto-ubiquitination
Parent terms: is a positive regulation of protein ubiquitination; is a regulation of protein autoubiquitination
Regulates: positively regulates protein autoubiquitination
Aspect: biological process
Evidence codes: IEA electronic annotation

Genes annotated directly (1):
- LRRK2 (leucine rich repeat kinase 2): involved in, IEA
